IDG Drug Targets 2022
Organism: Homo sapiens
Source: Enrichr
Each entry lists protein targets of a drug or compound.

Zuclopenthixol: HTR2A, DRD1, DRD2, HTR6, ADRA1A
Doxacurium: CHRND, CHRNA2, CHRNA1, CHRM2, CHRNB1
Somatostatin: OPRD1, OPRM1, SSTR1, SSTR2, SSTR3, SSTR4, SSTR5
Capsaicin: KCNA1, KCNA2, ALOX5, CYP1A2, TRPM8, TRPV1, KCNA7, PTGS1
Choline: CHRND, CHRNA2, SLC5A7, CHRNB2, CHRNA4, SLC6A8, CHRNA3, CHRNB4
Benserazide: DDC, UBA2, ESR2, HK2, SAE1
Zaleplon: GABRA2, GABRB3, GABRB2, GABRA1, GABRG2
Estriol: OR51E2, ALOX15, ESR1, NR3C1, ESR2, SLC6A4, SHBG, SERPINA6
Guanethidine: ADRA1D, SLC6A2, ADRA2C, ADRA1B, ADRA2B, ADRA1A, ADRA2A
Fluvastatin: RXRA, CYP2C9, SLC10A1, NR1I3, HMGCR
Gentisic Acid: CA12, CA2, CA1, ALOX5, CA7, CA9, CA14
Hexamidine: PRSS1, ST14, PRMT1, PLAU, F2
Valethamate: SIGMAR1, CHRM3, CHRM4, CHRM1, CHRM2, CHRM5, CYP2D6
Naphazoline: NISCH, ADRA1D, ADRA2C, ADRA1B, ADRA2B, ADRA1A, ADRA2A
Siponimod: S1PR2, S1PR1, S1PR4, S1PR3, S1PR5
Gramicidin: EDNRA, LCK, TBXAS1, MC5R, MC4R, TACR2, ATP1A2, FYN
Meprobamate: GABRA3, GABRA2, GABRB3, GABRA1, ABCB1, GABRA5, GABRG2
Tetryzoline: ADRA1D, ADRA2C, ADRA1B, ADRA2B, ADRA1A, ADRA2A
Tipranavir: ABCB1, CTSE, ZMPSTE24, CTSD, PGA5
Aclarubicin: TOP2B, MMP2, TOP2A, HTR2B, TOP1
Uridine Triphosphate: P2RY11, P2RY6, P2RX3, P2RY4, P2RY2
Naftopidil: ADRB2, ADRA1D, ADRA2C, ADRA1B, ADRA2B, ADRA1A, ADRA2A
Xylometazoline: HTR1D, HTR1B, ADRA1D, ADRA2C, ADRA1B, ADRA2B, ADRA1A, ADRA2A
Clemizole: TRPC6, TRPC4, HRH4, TRPC5, TRPC3, HMOX2
Dexamethasone Phosphate: AR, PGR, NR3C2, NR3C1, FABP1
Androstanolone: AR, PGR, NR3C2, NR3C1, CYP19A1, SHBG, SERPINA6
Daunorubicinol: ABCB1, ABCC6, TOP2A, ABCC1, ABCG2
Saxagliptin: ABCB1, DPP8, DPP9, CYP3A4, DPP4
Chlormadinone: AR, ATP1A2, PGR, NR3C1, CYP2C19
Brexanolone: GABRB3, GABRB2, GABRA1, G6PD, GABRA6, GABRA4, GABRD, GABRG2
Fingolimod: SGPL1, S1PR1, S1PR4, S1PR3, TRPM7, S1PR5
Lurasidone: HTR7, HTR2A, DRD2, HTR1A, ADRA2C, ADRA2A
Formoterol: HSP90AA1, ADRB1, ADRB2, ADRB3, DRD2, DRD3
Hydroxyprogesterone Caproate: AR, MAPK3, ADORA3, PGR, NR3C1, SLC6A3, SHBG, SERPINA6
Mestranol: AR, CNR1, PGR, SLC6A2, ESR1, SLC6A4
Ingenol Mebutate: PRKCG, PRKCD, PRKCE, PRKD1, PRKCB, PRKCA
Phenol: CA12, CA2, CA1, CA4, CA3, CA9, CA14
Doconexent: RXRA, FFAR1, TRPA1, OXER1, PTGS1, CYP19A1, PTGS2
Glycopyrronium Bromide: CHRM3, CHRM4, CHRM1, CHRM2, CHRM5
Bremelanotide: MC3R, MC2R, MC1R, MC5R, MC4R
